Insulin IGF pathway-protein kinase B signaling cascade
Mus musculus, PANTHER Pathway, Enrichment Map gene sets

Identifier: P00033
Note: members projected from human orthologs

Genes (22):
Pdpk1, Pik3ca, Igf1r, Igf1, Tpte, Gsk3b, Foxo3, Irs1, Insr, Mdm2, Igf2r, Foxo1, Igf2, Insrr, Pten, Gsk3a, Ins2, Mdm4, Tsc2, Irs2, Tsc1, Irs4
